Kinase: PKN1 (protein kinase N1)
Organism: Homo sapiens
Source: KEA3, mentha library
Content: binding partners from mentha

Interacting proteins (103):
- STX11 (syntaxin 11)
- KBTBD8 (kelch repeat and BTB domain containing 8)
- BUD23 (BUD23 rRNA methyltransferase and ribosome maturation factor)
- KRT35 (keratin 35)
- NTRK1 (neurotrophic receptor tyrosine kinase 1)
- CCNT2 (cyclin T2)
- MAP2K6 (mitogen-activated protein kinase kinase 6)
- RAB3IP (RAB3A interacting protein)
- MAGEA10 (MAGE family member A10)
- MIPOL1 (mirror-image polydactyly 1)
- KIAA1328 (KIAA1328)
- HDAC6 (histone deacetylase 6)
- TNFRSF1B (TNF receptor superfamily member 1B)
- TSGA10 (testis specific 10)
- INTS11 (integrator complex subunit 11)
- KRT37 (keratin 37)
- ADAMTSL4 (ADAMTS like 4)
- CCDC85B (coiled-coil domain containing 85B)
- EIF3F (eukaryotic translation initiation factor 3 subunit F)
- PDK1 (pyruvate dehydrogenase kinase 1)
- PICK1 (protein interacting with PRKCA 1)
- ZRANB1 (zinc finger RANBP2-type containing 1)
- MAP2K3 (mitogen-activated protein kinase kinase 3)
- MAPK14 (mitogen-activated protein kinase 14)
- BLZF1 (basic leucine zipper nuclear factor 1)
- MAP3K20 (mitogen-activated protein kinase kinase kinase 20)
- MAPK9 (mitogen-activated protein kinase 9)
- HSP90AB1 (heat shock protein 90 alpha family class B member 1)
- PLAUR (plasminogen activator, urokinase receptor)
- SSX2IP (SSX family member 2 interacting protein)
- H3C13 (H3 clustered histone 13)
- FUOM (fucose mutarotase)
- CEP57 (centrosomal protein 57)
- DYDC1 (DPY30 domain containing 1)
- TRAF2 (TNF receptor associated factor 2)
- KRT16 (keratin 16)
- MAPK11 (mitogen-activated protein kinase 11)
- ZNF282 (zinc finger protein 282)
- TUBA1A (tubulin alpha 1a)
- PNMA1 (PNMA family member 1)
- VIM (vimentin)
- ACTN1 (actinin alpha 1)
- UBR2 (ubiquitin protein ligase E3 component n-recognin 2)
- CDR2 (cerebellar degeneration related protein 2)
- LRRC61 (leucine rich repeat containing 61)
- MAPT (microtubule associated protein tau)
- ARSA (arylsulfatase A)
- HDAC5 (histone deacetylase 5)
- NEFH (neurofilament heavy chain)
- DISC1 (DISC1 scaffold protein)
- HOMER3 (homer scaffold protein 3)
- HAP1 (huntingtin associated protein 1)
- NEFL (neurofilament light chain)
- H1-1 (H1.1 linker histone, cluster member)
- CASP3 (caspase 3)
- ASH2L (ASH2 like, histone lysine methyltransferase complex subunit)
- KRT19 (keratin 19)
- MTUS2 (microtubule associated scaffold protein 2)
- TUBB (tubulin beta class I)
- CD81 (CD81 molecule)
- HSP90AA1 (heat shock protein 90 alpha family class A member 1)
- SYCE3 (synaptonemal complex central element protein 3)
- TRIM27 (tripartite motif containing 27)
- TRAF1 (TNF receptor associated factor 1)
- KRT15 (keratin 15)
- GOLGA2 (golgin A2)
- MKRN3 (makorin ring finger protein 3)
- SPRR2D (small proline rich protein 2D)
- RHOA (ras homolog family member A)
- PLD1 (phospholipase D1)
- KRT36 (keratin 36)
- MBP (myelin basic protein)
- DNAAF19 (dynein axonemal assembly factor 19)
- RBBP5 (RB binding protein 5, histone lysine methyltransferase complex subunit)
- WDR5 (WD repeat domain 5)
- SPAG5 (sperm associated antigen 5)
- PKN1 (protein kinase N1)
- PDPK1 (3-phosphoinositide dependent protein kinase 1)
- CEP70 (centrosomal protein 70)
- HSF2BP (heat shock transcription factor 2 binding protein)
- MID1 (midline 1)
- MID2 (midline 2)
- CCDC138 (coiled-coil domain containing 138)
- HAUS1 (HAUS augmin like complex subunit 1)
- KRT31 (keratin 31)
- AKAP9 (A-kinase anchoring protein 9)
- AEN (apoptosis enhancing nuclease)
- KRT38 (keratin 38)
- TBXA2R (thromboxane A2 receptor)
- NEUROD2 (neuronal differentiation 2)
- COG6 (component of oligomeric golgi complex 6)
- SERTAD3 (SERTA domain containing 3)
- MARCKS (myristoylated alanine rich protein kinase C substrate)
- SMYD3 (SET and MYND domain containing 3)
- KMT2A (lysine methyltransferase 2A)
- POU6F2 (POU class 6 homeobox 2)
- CDC25C (cell division cycle 25C)
- USHBP1 (USH1 protein network component harmonin binding protein 1)
- MAPK12 (mitogen-activated protein kinase 12)
- CEP57L1 (centrosomal protein 57 like 1)
- PSMB4 (proteasome 20S subunit beta 4)
- KRT34 (keratin 34)
- TOM1L1 (target of myb1 like 1 membrane trafficking protein)
